GO term: galactitol transmembrane transporter activity
Species: Escherichia coli K-12
Database: Gene Ontology annotations
Description: Enables the transfer of a galactitol from one side of a membrane to the other. Galactitol is the hexitol derived by the reduction of the aldehyde group of either D- or L-galactose.
Identifier: GO:0015577
Synonyms: galactitol permease activity
Parent terms: is a carbohydrate transmembrane transporter activity; is a polyol transmembrane transporter activity
Aspect: molecular function
Evidence codes: IEA electronic annotation

Genes annotated directly (1):
- sgcC (putative PTS enzyme IIC component SgcC): enables, IEA
